Set: Phagosome
Species: Caenorhabditis elegans
Database: WormEnrichr library KEGG 2019
Set type: genes taking part in a curated pathway

Genes (63):
- act-1 (Actin-1)
- act-2 (Actin-2)
- act-3 (Actin-3)
- act-4 (Actin;Actin-4)
- act-5 (Actin)
- ben-1 (Tubulin beta chain)
- ced-10 (Ras-related protein ced-10)
- che-3 (Cytoplasmic dynein 2 heavy chain 1)
- cnx-1 (Calnexin)
- cpl-1 (Cathepsin L-like)
- crt-1 (Calreticulin)
- dhc-1 (Dynein heavy chain, cytoplasmic)
- dli-1 (Dynein light intermediate chain)
- dyci-1 (WD_REPEATS_REGION domain-containing protein)
- eea-1 (FYVE-type domain-containing protein)
- hgrs-1 (Hepatocyte growth factor-regulated tyrosine kinase substrate)
- lmp-1 (LAMP family protein lmp-1)
- mec-12 (Detyrosinated tubulin alpha-3 chain)
- mec-7 (Tubulin beta-1 chain)
- mig-2 (Ras-related C3 botulinum toxin substrate 1;Signal recognition particle protein)
- pat-3 (Integrin beta pat-3)
- rab-5 (small monomeric GTPase)
- rab-7 (Ras-related protein Rab-7a)
- rac-2 (Ras-related protein rac-2)
- sec-22 (Vesicle-trafficking protein SEC22b)
- sec-61.A (Translocon Sec61/SecY plug domain-containing protein)
- sec-61.B (Protein transport protein Sec61 subunit beta)
- sec-61.G (Protein transport protein Sec61 subunit gamma)
- spe-5 (V-type proton ATPase subunit B 2)
- syx-18 (t-SNARE coiled-coil homology domain-containing protein)
- tba-1 (Tubulin alpha chain)
- tba-2 (Tubulin alpha-2 chain)
- tba-4 (Tubulin alpha chain)
- tba-5 (Tubulin alpha chain)
- tba-6 (Tubulin alpha chain)
- tba-7 (Tubulin alpha chain)
- tba-8 (Tubulin alpha-8 chain)
- tba-9 (Tubulin alpha chain)
- tbb-1 (Tubulin beta chain)
- tbb-2 (Tubulin beta-2 chain)
- tbb-4 (Tubulin beta-4 chain)
- tbb-6 (Tubulin beta chain)
- unc-32 (V-type proton ATPase 116 kDa subunit a 1)
- vha-1 (V-type proton ATPase 16 kDa proteolipid subunit c 1)
- vha-10 (putative V-type proton ATPase subunit G)
- vha-11 (V-type proton ATPase subunit C)
- vha-12 (V-type proton ATPase subunit B 1)
- vha-13 (V-type proton ATPase catalytic subunit A)
- vha-14 (V-type proton ATPase subunit D)
- vha-15 (putative V-type proton ATPase subunit H 2)
- vha-16 (V-type proton ATPase subunit)
- vha-17 (V-type proton ATPase subunit e)
- vha-18 (putative V-type proton ATPase subunit H 1)
- vha-19 (V-type proton ATPase subunit S1)
- vha-2 (V-type proton ATPase 16 kDa proteolipid subunit c 3)
- vha-3 (V-type proton ATPase 16 kDa proteolipid subunit 2/3)
- vha-4 (V-type proton ATPase 21 kDa proteolipid subunit c'')
- vha-5 (V-type proton ATPase 116 kDa subunit a 2)
- vha-6 (V-type proton ATPase 116 kDa subunit a 3)
- vha-7 (V-type proton ATPase 116 kDa subunit a 4)
- vha-8 (V-type proton ATPase subunit E)
- vha-9 (putative V-type proton ATPase subunit F)
- vps-34 (Phosphatidylinositol 3-kinase catalytic subunit type 3)
